Organism: Homo sapiens
Source: miEAA, GO Annotations indirect mature

microRNAs (250):
hsa-miR-3162-5p, hsa-miR-5584-5p, hsa-miR-4505, hsa-miR-6842-5p, hsa-miR-5089-5p, hsa-miR-548j-5p, hsa-miR-4667-5p, hsa-miR-506-5p, hsa-miR-30a-5p, hsa-miR-6756-5p, hsa-miR-4330, hsa-miR-6849-3p, hsa-miR-548au-5p, hsa-miR-20a-5p, hsa-miR-6807-5p, hsa-miR-1249-5p, hsa-miR-223-3p, hsa-miR-4700-5p, hsa-miR-1303, hsa-miR-548ap-5p, hsa-miR-548ax, hsa-miR-548ah-5p, hsa-miR-548k, hsa-miR-3122, hsa-miR-4298,
hsa-miR-425-5p, hsa-miR-3928-3p, hsa-miR-6756-3p, hsa-miR-766-5p, hsa-miR-4786-5p, hsa-miR-517-5p, hsa-miR-6074, hsa-miR-6804-5p, hsa-miR-4794, hsa-miR-4697-5p, hsa-miR-5693, hsa-miR-450b-3p, hsa-miR-5787, hsa-miR-7106-5p, hsa-miR-6752-5p, hsa-miR-548b-5p, hsa-miR-8054, hsa-miR-1-3p, hsa-miR-4284, hsa-miR-4475, hsa-miR-6788-3p, hsa-miR-22-5p, hsa-miR-765, hsa-miR-4724-5p, hsa-miR-5588-3p,
hsa-miR-4279, hsa-miR-3675-3p, hsa-miR-3133, hsa-miR-4690-5p, hsa-miR-1302, hsa-miR-6075, hsa-miR-4488, hsa-miR-222-3p, hsa-miR-6728-5p, hsa-miR-4739, hsa-miR-548i, hsa-miR-548ay-5p, hsa-let-7e-5p, hsa-miR-6513-3p, hsa-miR-215-5p, hsa-miR-548h-5p, hsa-miR-6757-3p, hsa-miR-4640-5p, hsa-miR-1237-5p, hsa-miR-548l, hsa-miR-31-5p, hsa-miR-4447, hsa-miR-4484, hsa-miR-4768-3p, hsa-miR-4498,
hsa-miR-3134, hsa-miR-4713-5p, hsa-miR-3925-3p, hsa-miR-124-3p, hsa-miR-4262, hsa-miR-3196, hsa-miR-7155-5p, hsa-miR-744-5p, hsa-miR-5698, hsa-miR-7977, hsa-miR-186-3p, hsa-miR-3180, hsa-miR-6870-5p, hsa-miR-335-3p, hsa-miR-6867-3p, hsa-miR-323a-3p, hsa-miR-4756-5p, hsa-miR-548ao-5p, hsa-miR-548ab, hsa-miR-625-5p, hsa-miR-484, hsa-miR-1251-5p, hsa-miR-4255, hsa-miR-4677-5p, hsa-miR-181b-5p,
hsa-miR-186-5p, hsa-miR-548am-5p, hsa-miR-183-5p, hsa-miR-6848-5p, hsa-miR-221-3p, hsa-miR-548o-5p, hsa-miR-494-3p, hsa-miR-203a-3p, hsa-miR-548w, hsa-miR-3117-5p, hsa-miR-192-5p, hsa-miR-1231, hsa-miR-4433a-3p, hsa-miR-16-5p, hsa-miR-328-3p, hsa-miR-25-3p, hsa-miR-1321, hsa-miR-608, hsa-miR-4787-5p, hsa-miR-663a, hsa-miR-4665-5p, hsa-miR-3148, hsa-miR-103a-3p, hsa-miR-548ar-5p, hsa-miR-193b-5p,
hsa-miR-548ad-5p, hsa-miR-452-3p, hsa-miR-583, hsa-miR-7110-5p, hsa-miR-4267, hsa-miR-3662, hsa-miR-5100, hsa-miR-3609, hsa-miR-423-3p, hsa-miR-148a-3p, hsa-miR-664a-5p, hsa-miR-4764-5p, hsa-miR-4668-5p, hsa-miR-4492, hsa-miR-9-5p, hsa-miR-1976, hsa-miR-15b-5p, hsa-miR-7-5p, hsa-miR-6816-5p, hsa-miR-6089, hsa-miR-6510-5p, hsa-miR-6892-5p, hsa-miR-629-3p, hsa-miR-6165, hsa-miR-3165,
hsa-miR-6797-5p, hsa-miR-130b-3p, hsa-miR-1275, hsa-miR-181d-5p, hsa-miR-3943, hsa-miR-3154, hsa-miR-6869-5p, hsa-miR-148b-3p, hsa-miR-5001-5p, hsa-miR-3163, hsa-miR-24-3p, hsa-miR-7155-3p, hsa-miR-4323, hsa-miR-4651, hsa-miR-762, hsa-miR-4523, hsa-miR-18a-5p, hsa-miR-3180-3p, hsa-miR-3136-3p, hsa-miR-4731-5p, hsa-miR-6499-5p, hsa-miR-6858-3p, hsa-miR-769-3p, hsa-miR-92a-2-5p, hsa-miR-548c-5p,
hsa-miR-4472, hsa-miR-548as-5p, hsa-miR-3913-5p, hsa-miR-6766-5p, hsa-miR-6787-5p, hsa-miR-6508-3p, hsa-miR-21-5p, hsa-miR-30a-3p, hsa-miR-5010-5p, hsa-miR-654-3p, hsa-miR-210-3p, hsa-miR-30d-3p, hsa-miR-101-3p, hsa-miR-4779, hsa-miR-8089, hsa-miR-548a-5p, hsa-miR-1288-5p, hsa-miR-19b-3p, hsa-miR-637, hsa-miR-6513-5p, hsa-miR-1260b, hsa-miR-4524a-3p, hsa-miR-548bb-5p, hsa-miR-548az-5p, hsa-miR-152-3p,
hsa-miR-4723-5p, hsa-miR-3127-3p, hsa-miR-4793-3p, hsa-miR-1277-5p, hsa-miR-548y, hsa-miR-892c-5p, hsa-miR-6845-3p, hsa-miR-7113-5p, hsa-miR-30e-3p, hsa-miR-101-5p, hsa-miR-125b-5p, hsa-miR-193b-3p, hsa-miR-548ak, hsa-miR-92a-3p, hsa-miR-4645-3p, hsa-miR-196a-5p, hsa-miR-185-3p, hsa-miR-615-3p, hsa-miR-4276, hsa-miR-4726-5p, hsa-miR-5585-5p, hsa-miR-142-5p, hsa-miR-155-5p, hsa-miR-7111-5p, hsa-miR-132-3p,
hsa-miR-2116-5p, hsa-miR-548d-5p, hsa-miR-34a-5p, hsa-miR-4755-3p, hsa-miR-6760-5p, hsa-miR-548av-5p, hsa-miR-29b-1-5p, hsa-miR-559, hsa-miR-2392, hsa-miR-4525, hsa-miR-545-5p, hsa-miR-181a-5p, hsa-let-7b-5p, hsa-miR-181c-5p, hsa-miR-1908-5p, hsa-miR-548t-5p, hsa-miR-518e-3p, hsa-miR-1229-3p, hsa-miR-6769a-3p, hsa-miR-106b-3p, hsa-miR-548aq-5p, hsa-miR-6846-5p, hsa-miR-548ae-5p, hsa-miR-197-3p, hsa-miR-6825-5p

microRNA set: microtubule depolymerization (GO:0007019)
